Organism: Homo sapiens
Source: Enrichr library Rare Diseases AutoRIF Gene Lists
Set type: genes associated with a disease
Resource: https://amp.pharm.mssm.edu/geneshot/

Genes (182):
ACAT2, ADAM12, AFF1, AFP, AGA, ALK, ANG, APOA1, APOA4, ARC, ARSA, ASL, ATG12, ATG4B, ATM, B2M, BCL2, BCR, BMP4, CA2, CAST, CCS, CD2, CD33, CD34,
CD36, CD4, CD44, CD5, CD7, CDKN1C, CDKN2A, CDX2, CEACAM5, CEL, CHAT, CHM, CIT, COL1A1, COL1A2, COL2A1, CPM, CPT1A, CRP, CSK, CYP17A1, CYP19A1, DLK1, DMRT1, DNAAF1,
DOLK, DRC5, EFS, EGF, EGFR, ERG, ETV1, ETV6, F2, F3, FABP3, FABP4, FBN2, FBXO25, FBXO32, FBXW7, FGF23, FGR, FH, FLT1, FOXL2, FOXP3, FRY, FST, G6PD,
GAA, GAL, GAPDH, GDA, GPHB5, GPI, GRB10, HLA-A, HLA-B, HP, HSF1, IDE, IFNA2, IGF1, IGF2, IGF2R, IKZF1, KHDC3L, KIN, KIT, KMT2A, KRAS, KY, LBR, LGALS13,
LPL, MAD2L1, MAL, MARCO, MCC, MEST, MKI67, MMP13, MOS, MPI, MPO, MTOR, MYC, MYCN, MYF5, MYOG, NANOG, NDN, NF1, NGFR, NLRP7, NMS, NODAL, NOTCH1, NRAS,
NTS, NUCLEOLIN, OAT, OSBPL5, OSCAR, PAX3, PCNA, PEG3, PGD, PGF, PIP, PLCB4, PLCD4, PLCZ1, PLK4, PMP22, POLE, PPARG, PTER, RB1, REN, RHO, RPS15, RPS16, RUNX1,
SACS, SAV1, SCT, SGCE, SLC24A5, SNRPN, SOD1, SOD2, SOX10, SOX2, SOX4, SOX9, SP1, SP6, SPAG17, SPAG5, SPEF2, SPR, SRY, STS, TANK, TECTA, TEKT1, TEKT4, TF,
TLR4, TLR5, TP53, TPH2, TRIO, UBC, UNK

Gene set: Triploidy
